Organism: Homo sapiens
Source: Harmonizome dataset Kinase Library Serine Threonine Kinome Atlas
Set type: kinase
Association: substrate-kinase associations from high-thorughput phosphoproteomics data
Measurement: protein phosphorylation by PSPA

Genes (100):
- PELP1 (proline, glutamate and leucine rich protein 1)
- AKAP12 (A-kinase anchoring protein 12)
- MLLT10 (MLLT10 histone lysine methyltransferase DOT1L cofactor)
- CRTC1 (CREB regulated transcription coactivator 1)
- SRSF1 (serine and arginine rich splicing factor 1)
- SRSF2 (serine and arginine rich splicing factor 2)
- PHRF1 (PHD and ring finger domains 1)
- PRKAG2 (protein kinase AMP-activated non-catalytic subunit gamma 2)
- RAB4A (RAB4A, member RAS oncogene family)
- MPRIP (myosin phosphatase Rho interacting protein)
- NKX2-2 (NK2 homeobox 2)
- SIK3 (SIK family kinase 3)
- ATXN2 (ataxin 2)
- DUSP16 (dual specificity phosphatase 16)
- DAB2IP (DAB2 interacting protein)
- MKI67 (marker of proliferation Ki-67)
- RGL3 (ral guanine nucleotide dissociation stimulator like 3)
- CRY2 (cryptochrome circadian regulator 2)
- HAUS6 (HAUS augmin like complex subunit 6)
- KMT2E (lysine methyltransferase 2E (inactive))
- TTN (titin)
- CBARP (CACN subunit beta associated regulatory protein)
- NCOR2 (nuclear receptor corepressor 2)
- TPST2 (tyrosylprotein sulfotransferase 2)
- NKX2-4 (NK2 homeobox 4)
- CDC6 (cell division cycle 6)
- CCDC137 (coiled-coil domain containing 137)
- CFAP97 (cilia and flagella associated protein 97)
- RBL1 (RB transcriptional corepressor like 1)
- RBL2 (RB transcriptional corepressor like 2)
- CEP170B (centrosomal protein 170B)
- BEND5 (BEN domain containing 5)
- MDC1 (mediator of DNA damage checkpoint 1)
- OXSR1 (oxidative stress responsive kinase 1)
- TGIF1 (TGFB induced factor homeobox 1)
- PTH1R (parathyroid hormone 1 receptor)
- BAZ1A (bromodomain adjacent to zinc finger domain 1A)
- MYC (MYC proto-oncogene, bHLH transcription factor)
- CDKL5 (cyclin dependent kinase like 5)
- BCL9L (BCL9 like)
- POLR2B (RNA polymerase II subunit B)
- PLEKHA4 (pleckstrin homology domain containing A4)
- BLTP1 (bridge-like lipid transfer protein family member 1)
- NAV1 (neuron navigator 1)
- RASAL3 (RAS protein activator like 3)
- CASKIN1 (CASK interacting protein 1)
- HIVEP2 (HIVEP zinc finger 2)
- FOXK1 (forkhead box K1)
- MYO18B (myosin XVIIIB)
- FZR1 (fizzy and cell division cycle 20 related 1)
- LTN1 (listerin E3 ubiquitin protein ligase 1)
- TICRR (TOPBP1 interacting checkpoint and replication regulator)
- RAD54L (RAD54 like)
- CDCA5 (cell division cycle associated 5)
- SYNPO (synaptopodin)
- NEDD1 (NEDD1 gamma-tubulin ring complex targeting factor)
- LMOD2 (leiomodin 2)
- ATRX (ATRX chromatin remodeler)
- PROSER3 (proline and serine rich 3)
- NIPBL (NIPBL cohesin loading factor)
- AHCTF1 (AT-hook containing transcription factor 1)
- ZC3H12D (zinc finger CCCH-type containing 12D)
- USP11 (ubiquitin specific peptidase 11)
- RPAIN (RPA interacting protein)
- SMPD4 (sphingomyelin phosphodiesterase 4)
- EPB41L5 (erythrocyte membrane protein band 4.1 like 5)
- PPP1R13L (protein phosphatase 1 regulatory subunit 13 like)
- SAMD4B (sterile alpha motif domain containing 4B)
- TBKBP1 (TBK1 binding protein 1)
- BCL6 (BCL6 transcription repressor)
- SIPA1L2 (signal induced proliferation associated 1 like 2)
- EDC4 (enhancer of mRNA decapping 4)
- NCOA2 (nuclear receptor coactivator 2)
- ERF (ETS2 repressor factor)
- RPS6KB2 (ribosomal protein S6 kinase B2)
- DGCR8 (DGCR8 microprocessor complex subunit)
- VPS37D (VPS37D subunit of ESCRT-I)
- PRCC (proline rich mitotic checkpoint control factor)
- KIF1C (kinesin family member 1C)
- EYA3 (EYA transcriptional coactivator and phosphatase 3)
- TPR (translocated promoter region, nuclear basket protein)
- MAST1 (microtubule associated serine/threonine kinase 1)
- MAST3 (microtubule associated serine/threonine kinase 3)
- MAST4 (microtubule associated serine/threonine kinase family member 4)
- INTS3 (integrator complex subunit 3)
- BRF2 (BRF2 general transcription factor IIIB subunit)
- PLEKHH1 (pleckstrin homology, MyTH4 and FERM domain containing H1)
- ARHGEF6 (Rac/Cdc42 guanine nucleotide exchange factor 6)
- JCAD (junctional cadherin 5 associated)
- AUTS2 (activator of transcription and developmental regulator AUTS2)
- MAPKBP1 (mitogen-activated protein kinase binding protein 1)
- UHRF1 (ubiquitin like with PHD and ring finger domains 1)
- TP53BP1 (tumor protein p53 binding protein 1)
- MAP3K11 (mitogen-activated protein kinase kinase kinase 11)
- ZC3H18 (zinc finger CCCH-type containing 18)
- PRP4K (pre-mRNA processing factor kinase PRP4K)
- TAF4 (TATA-box binding protein associated factor 4)
- ITPRID2 (ITPR interacting domain containing 2)
- LSR (lipolysis stimulated lipoprotein receptor)
- CDK13 (cyclin dependent kinase 13)

Set: NLK
nemo-like kinase.  (NCBI Entrez Gene Database, 51701)
